Organism: Homo sapiens
Source: Rat Genome Database disease ontology annotations
Evidence codes: IAGP association of genotype and phenotype

Genes annotated directly (2):
- OSBPL7 (oxysterol binding protein like 7): IAGP from ClinVar PMID:25741868
- DNM1L (dynamin 1L): IAGP from ClinVar; IAGP from OMIM; IAGP from ClinVar PMID:12618434; 6 more

Disease: encephalopathy due to defective mitochondrial and peroxisomal fission 1
A syndrome that has material basis in heterozygous mutation in the DNM1L gene, and is characterized by delayed psychomotor development and has symptom hypotonia that may lead to death in childhood.
Identifier: DOID:0070347
Synonyms: DNM1L-RELATED MITOCHONDRIAL DISORDERS; EMPF; EMPF1; ENCEPHALOPATHY, LETHAL, DUE TO DEFECTIVE MITOCHONDRIAL PEROXISOMAL FISSION 1; lethal encephalopathy due to defective mitochondrial and peroxisomal fission; lethal encephalopathy due to defective mitochondrial and peroxisomal fission 1
Parent terms: is a syndrome; is a Encephalopathy due to Defective Mitochondrial and Peroxisomal Fission
